Familial Hypercholanemia (FHCA)
Homo sapiens, PathWhiz, Enrichment Map gene sets

Identifier: PW000194

Genes (17):
HSD3B7, AKR1D1, LIPA, CH25H, CYP39A1, CYP7B1, SCP2, ACOX2, CYP27A1, AKR1C4, SLC27A5, CYP8B1, HSD17B4, BAAT, AMACR, CYP46A1, CYP7A1
